Cell type: Fibroblast, Esophagus
Species: Mus musculus
Database: CellMarker 2.0
Cell Ontology: CL:0000057
Papers: A biomechanical switch regulates the transition towards homeostasis in oesophageal epithelium. Nature cell biology 2021 (PMID 33972733)
Tissue: Esophagus
Condition: normal

Marker genes (4):
- Col1a2 (collagen, type I, alpha 2): experiment (PMID 33972733)
- Pdgfra (platelet derived growth factor receptor, alpha polypeptide): experiment (PMID 33972733)
- Fn1 (fibronectin 1): experiment (PMID 33972733)
- Col1a1 (collagen, type I, alpha 1): experiment (PMID 33972733)
